# Inflammatory disease of the central nervous system

Organism: Homo sapiens
Source: DisGeNET, all sources
Class: Disease or Syndrome

Score below 0.1, mostly text-mined (36):
ATF7IP, AQP4, MOG, AHR, CD40LG, CHI3L1, CSF2, CYBB, FOLR2, ACKR1, CXCR3, HMGB1, NR4A1, IL1RN, IL6ST, IL13, IL15, IL17A, MMP9, GNE, PLA2G1B, PPIA, RAC1, CCL11, CCL20,
SP3, THBS1, TRPM2, YWHAZ, LRPPRC, CD93, SIRT1, VSIR, LRG1, PLB1, MIR155

UMLS: C0178264
